Organism: Caenorhabditis elegans
Source: Alliance of Genome Resources disease annotations
Evidence codes: IEA electronic annotation

Associated genes (4):
- mab-21 (Protein male abnormal 21): implicated via orthology, IEA based on MAB21L1 (Hsa)
- pigk-1 (Putative GPI-anchor transamidase): implicated via orthology, IEA based on PIGK (Hsa)
- gpaa-1 (Chitin synthase;GPI transamidase component GAA1;GlycosylPhosphatidylinositol Anchor Attachment 1 homolog): implicated via orthology, IEA based on GPAA1 (Hsa)
- lam-3 (Laminin subunit alpha lam-3): implicated via orthology, IEA based on LAMA1 (Hsa)

Further genes annotated to more specific terms (200):
coq-8, rars-2, tdp-1, Y65B4A.8, cah-3, F21D5.5, nep-2, hsp-1, dnj-21, let-756, chpf-2, lsm-7, cyn-12, slo-1, F59A2.5, atm-1, M05D6.1, npp-5, che-11, inpp-1, atg-5, snx-14, C56C10.6, che-12, ref-2,
tdpo-1, slc-25A46, sur-6, pbo-1, trp-1, ufm-1, mre-11, ced-3, tsen-2, sec-5, F32A5.8, npp-15, sorf-2, Y71H2AM.1, frh-1, nte-1, secs-1, snb-1, ceph-41, aps-1, F54H5.2, shw-1, dhs-7, anc-1, exos-1,
T06D8.2, C05D11.1, mks-3, vps-41, puf-9, rab-3, K04F10.2, unc-104, itr-1, atx-3, tbb-1, vps-51, arl-13, coq-4, camt-1, brf-1, tbb-2, vps-13A, atx-2, ift-74, tmem-231, tbb-4, nhx-2, ben-1, gldi-2,
vps-11, emc-1, pifk-1A, prdx-3, mca-2, cah-5, unc-33, cah-6, F09G2.8, dhp-1, nphp-4, nhx-6, mks-5, uba-5, aco-2, snx-13, mca-3, wshc-5, mec-12, ift-139, snb-2, mks-1, DC2.5, dhs-8, vrk-1,
spg-7, T05C3.6, R08E3.3, twnk-1, cca-1, cat-2, rpc-2, E04F6.15, tat-1, nol-56, lhgd-1, Y56A3A.16, ccb-1, cdh-4, cwf-19L1, K04F10.1, grdn-1, ints-8, clpf-1, zfh-2, mec-7, cog-1, tsen-54, W03F8.4, tbp-1,
F07C6.4, F22G12.4, dhp-2, coa-7, unc-36, tctn-1, gfat-1, pnpt-1, mks-2, vps-53, dab-1, tsen-34, glt-4, F52C12.6, cdk-5, prp-17, exos-8, mca-1, tag-191, pcn-1, mppa-1, bec-1, Y48C3A.18, atg-7, shl-1,
aars-2, unc-2, nphp-1, mgl-2, rfc-1, egl-27, mksr-1, D2045.5, cat-1, mksr-2, chpf-1, wdr-4, jbts-14, ampd-1, eef-2, pkc-2, exos-3, lmd-3, vps-13D, parn-2, itm-2, F59G1.4, polg-1, F35C11.3, F26G1.1,
ttbk-7, unc-70, unc-53, chn-1, exos-9, tmem-138, tbc-1, C53A5.16, mks-6, glr-7, kars-1, arl-3, nte-2, ccb-2, hda-4, top-1, abtm-1, tdpt-1, scyl-1, K10H10.6, atad-3, atl-1, pdl-1, K06H7.8, Y54G2A.12

Disease: cerebellar disease
A brain disease that is characterized by damage to brain substance located in cerebellum; has symptom ataxia, has symptom dysarthria, and has symptom cerebellar cognitive affective syndrome.
Identifier: DOID:2786
Synonyms: cerebellar diseases; Cerebellar Disorder; cerebellar disorders; Cerebellar Dysfunction; Cerebellar Dysfunctions; Cerebellar Syndrome
Parent terms: is a brain disease
Child terms with annotated genes: L-2-hydroxyglutaric aciduria (1); Joubert syndrome (25); pontocerebellar hypoplasia (22); cerebellar hypoplasia (6); leukodystrophy and cerebellar atrophy (1); Dandy-Walker syndrome (8); primary cerebellar degeneration (140)
